microRNA set: regulation of TORC1 signaling (GO:1903432)
Species: Homo sapiens
Database: miEAA, GO Annotations indirect mature

microRNAs (252):
hsa-miR-202-3p, hsa-miR-6763-3p, hsa-miR-7157-5p, hsa-miR-548h-3p, hsa-miR-663b, hsa-miR-372-5p, hsa-miR-6855-5p, hsa-miR-5680, hsa-miR-4768-5p, hsa-miR-4709-3p, hsa-miR-5590-5p, hsa-miR-4795-5p, hsa-miR-181d-5p, hsa-miR-4657, hsa-miR-34b-5p, hsa-miR-573, hsa-miR-6867-5p, hsa-miR-766-3p, hsa-let-7d-5p, hsa-miR-6814-5p, hsa-miR-6073, hsa-miR-1288-5p, hsa-miR-6758-3p, hsa-miR-3613-3p, hsa-miR-98-5p,
hsa-miR-6509-3p, hsa-miR-30a-3p, hsa-miR-4287, hsa-miR-515-5p, hsa-miR-5587-3p, hsa-miR-6752-3p, hsa-miR-567, hsa-miR-6875-3p, hsa-miR-15b-5p, hsa-miR-181a-5p, hsa-miR-6873-3p, hsa-miR-3924, hsa-miR-5591-5p, hsa-miR-6878-3p, hsa-miR-489-3p, hsa-miR-15a-5p, hsa-miR-6748-5p, hsa-miR-4755-3p, hsa-miR-5195-3p, hsa-miR-6512-3p, hsa-miR-519d-5p, hsa-miR-3925-3p, hsa-miR-548d-3p, hsa-miR-644a, hsa-miR-920,
hsa-miR-193b-5p, hsa-miR-6759-5p, hsa-miR-222-3p, hsa-miR-4433a-5p, hsa-miR-181b-5p, hsa-miR-375-3p, hsa-miR-3681-3p, hsa-miR-6838-5p, hsa-miR-1233-5p, hsa-miR-3622a-3p, hsa-miR-6876-3p, hsa-miR-2392, hsa-miR-6864-5p, hsa-miR-4684-3p, hsa-miR-34c-5p, hsa-miR-149-5p, hsa-miR-27b-3p, hsa-miR-4482-5p, hsa-miR-588, hsa-miR-6744-3p, hsa-miR-6810-3p, hsa-miR-6778-3p, hsa-miR-656-5p, hsa-miR-6827-5p, hsa-miR-556-5p,
hsa-miR-519e-5p, hsa-miR-3605-5p, hsa-miR-449b-5p, hsa-miR-3616-5p, hsa-miR-574-5p, hsa-miR-527, hsa-miR-4726-5p, hsa-miR-584-3p, hsa-miR-676-5p, hsa-miR-3692-3p, hsa-miR-129-5p, hsa-miR-6849-3p, hsa-miR-223-5p, hsa-miR-16-5p, hsa-miR-449c-5p, hsa-miR-511-3p, hsa-miR-548ac, hsa-miR-203a-3p, hsa-miR-6756-5p, hsa-miR-616-5p, hsa-miR-548s, hsa-miR-299-3p, hsa-miR-548au-3p, hsa-miR-4685-3p, hsa-miR-626,
hsa-miR-6780b-3p, hsa-miR-6793-5p, hsa-miR-4659b-5p, hsa-miR-27a-3p, hsa-miR-4707-5p, hsa-let-7f-5p, hsa-miR-181a-2-3p, hsa-miR-1250-3p, hsa-miR-145-5p, hsa-miR-7515, hsa-miR-5694, hsa-miR-548z, hsa-miR-6800-3p, hsa-miR-3622b-3p, hsa-miR-371b-5p, hsa-miR-4491, hsa-miR-130b-3p, hsa-miR-107, hsa-miR-26b-5p, hsa-miR-4458, hsa-miR-4277, hsa-miR-497-5p, hsa-miR-4748, hsa-miR-3135b, hsa-miR-6766-5p,
hsa-miR-4300, hsa-miR-190a-3p, hsa-miR-5787, hsa-let-7i-5p, hsa-miR-548aw, hsa-miR-6745, hsa-miR-3138, hsa-miR-5193, hsa-miR-548v, hsa-miR-3179, hsa-miR-4776-3p, hsa-miR-4505, hsa-miR-373-5p, hsa-miR-3185, hsa-miR-196a-5p, hsa-miR-1305, hsa-miR-5197-3p, hsa-miR-6508-3p, hsa-let-7g-5p, hsa-miR-30d-3p, hsa-miR-4781-3p, hsa-miR-122b-5p, hsa-miR-660-3p, hsa-miR-6870-3p, hsa-miR-221-3p,
hsa-miR-6831-5p, hsa-miR-4433b-5p, hsa-miR-6809-3p, hsa-miR-181c-5p, hsa-miR-1973, hsa-miR-4504, hsa-miR-4464, hsa-miR-29a-3p, hsa-miR-3663-5p, hsa-miR-1293, hsa-miR-1827, hsa-miR-3170, hsa-miR-3646, hsa-miR-4659a-3p, hsa-miR-6843-3p, hsa-let-7e-5p, hsa-miR-3714, hsa-miR-30e-3p, hsa-miR-4757-5p, hsa-miR-297, hsa-miR-6833-3p, hsa-miR-216a-3p, hsa-miR-605-3p, hsa-miR-449a, hsa-miR-6778-5p,
hsa-miR-6848-3p, hsa-miR-187-5p, hsa-miR-371a-5p, hsa-miR-3133, hsa-miR-6747-3p, hsa-miR-4716-5p, hsa-miR-8066, hsa-miR-504-3p, hsa-miR-103a-3p, hsa-let-7a-5p, hsa-miR-6726-5p, hsa-miR-4659a-5p, hsa-miR-3927-3p, hsa-miR-4701-5p, hsa-miR-6890-5p, hsa-miR-5695, hsa-miR-4435, hsa-miR-363-5p, hsa-miR-4633-5p, hsa-miR-6829-3p, hsa-miR-448, hsa-miR-6720-5p, hsa-miR-329-5p, hsa-miR-3187-3p, hsa-miR-122-5p,
hsa-let-7b-5p, hsa-miR-195-5p, hsa-miR-3163, hsa-miR-5011-5p, hsa-miR-623, hsa-miR-128-3p, hsa-let-7c-5p, hsa-miR-4640-5p, hsa-miR-548bb-3p, hsa-miR-186-5p, hsa-miR-5189-3p, hsa-miR-3606-5p, hsa-miR-4310, hsa-miR-4635, hsa-miR-6090, hsa-miR-197-3p, hsa-miR-134-3p, hsa-miR-4436b-5p, hsa-miR-6894-5p, hsa-miR-19b-3p, hsa-miR-648, hsa-miR-936, hsa-miR-4483, hsa-miR-196b-5p, hsa-miR-4252,
hsa-miR-4487, hsa-miR-4800-5p, hsa-miR-4318, hsa-miR-4659b-3p, hsa-miR-140-5p, hsa-miR-1252-3p, hsa-miR-7108-5p, hsa-miR-656-3p, hsa-miR-4780, hsa-miR-3130-5p, hsa-miR-542-3p, hsa-miR-513a-5p, hsa-miR-34a-5p, hsa-miR-7114-5p, hsa-miR-4468, hsa-miR-142-3p, hsa-miR-6801-3p, hsa-miR-4500, hsa-miR-6131, hsa-miR-424-5p, hsa-miR-607, hsa-miR-8081, hsa-miR-6791-3p, hsa-miR-518a-5p, hsa-miR-2682-5p,
hsa-miR-21-5p, hsa-miR-6836-3p
